COPI-dependent Golgi-to-ER Retrograde Traffic R-HSA-6811434
Homo sapiens, Enrichr library Reactome 2022

Set type: genes taking part in a curated pathway
Resource: https://reactome.org/download-data

Genes (78):
- TMED3 (transmembrane p24 trafficking protein 3)
- SURF4 (surfeit 4)
- RINT1 (RAD50 interactor 1)
- KIF26B (kinesin family member 26B)
- KIF2C (kinesin family member 2C)
- PTGES2 (prostaglandin E synthase 2)
- KIF25 (kinesin family member 25)
- COPA (coat protein complex I subunit alpha)
- KIF3A (kinesin family member 3A)
- KIF16B (kinesin family member 16B)
- KIF18A (kinesin family member 18A)
- TMED7 (transmembrane p24 trafficking protein 7)
- KIF6 (kinesin family member 6)
- COPB2 (coat protein complex I subunit beta 2)
- BNIP1 (BCL2 interacting protein 1)
- NAPSA (napsin A aspartic peptidase)
- ARFGAP2 (ARF GTPase activating protein 2)
- SEC22B (SEC22 homolog B, vesicle trafficking protein)
- KIF5A (kinesin family member 5A)
- KIF19 (kinesin family member 19)
- KDELR3 (KDEL endoplasmic reticulum protein retention receptor 3)
- CENPE (centromere protein E)
- RAB1B (RAB1B, member RAS oncogene family)
- RAB1A (RAB1A, member RAS oncogene family)
- KIF13B (kinesin family member 13B)
- KIF4B (kinesin family member 4B)
- ARCN1 (archain 1 coat protein complex I subunit delta)
- KIF2B (kinesin family member 2B)
- KIF2A (kinesin family member 2A)
- ARF5 (ARF GTPase 5)
- KIF3C (kinesin family member 3C)
- COPB1 (coat protein complex I subunit beta 1)
- UBE2Z (ubiquitin conjugating enzyme E2 Z)
- KIFC1 (kinesin family member C1)
- KIF26A (kinesin family member 26A)
- COPZ1 (coat protein complex I subunit zeta 1)
- ZW10 (zw10 kinetochore protein)
- KIF3B (kinesin family member 3B)
- ARF3 (ARF GTPase 3)
- KLC4 (kinesin light chain 4)
- NAPG (NSF attachment protein gamma)
- KIF9 (kinesin family member 9)
- KIF21B (kinesin family member 21B)
- KIF20A (kinesin family member 20A)
- KIF5C (kinesin family member 5C)
- KIF12 (kinesin family member 12)
- KIF20B (kinesin family member 20B)
- KIF1B (kinesin family member 1B)
- NSF (N-ethylmaleimide sensitive factor, vesicle fusing ATPase)
- KIF11 (kinesin family member 11)
- ARF4 (ARF GTPase 4)
- KDELR2 (KDEL endoplasmic reticulum protein retention receptor 2)
- KDELR1 (KDEL endoplasmic reticulum protein retention receptor 1)
- KIF22 (kinesin family member 22)
- STX18 (syntaxin 18)
- ARFGAP3 (ARF GTPase activating protein 3)
- KLC1 (kinesin light chain 1)
- KIF27 (kinesin family member 27)
- COPG2 (coat protein complex I subunit gamma 2)
- KIF21A (kinesin family member 21A)
- KLC3 (kinesin light chain 3)
- KIF18B (kinesin family member 18B)
- NBAS (NBAS subunit of NRZ tethering complex)
- COPG1 (coat protein complex I subunit gamma 1)
- KIF5B (kinesin family member 5B)
- KIFAP3 (kinesin associated protein 3)
- TMED2 (transmembrane p24 trafficking protein 2)
- KIF1A (kinesin family member 1A)
- TMED9 (transmembrane p24 trafficking protein 9)
- COPE (coat protein complex I subunit epsilon)
- COPZ2 (coat protein complex I subunit zeta 2)
- KIF15 (kinesin family member 15)
- KIF1C (kinesin family member 1C)
- RACGAP1 (Rac GTPase activating protein 1)
- KIF4A (kinesin family member 4A)
- KIF23 (kinesin family member 23)
- KIFC2 (kinesin family member C2)
- ARFGAP1 (ARF GTPase activating protein 1)
